# Uridine triphosphate

Organism: Homo sapiens
Source: Harmonizome dataset HMDB Metabolites of Enzymes
Set type: metabolite
Association: protein-metabolite associations by manual literature curation
Measurement: association by literature curation

Genes (62):
- AK3 (adenylate kinase 3)
- CAD (carbamoyl-phosphate synthetase 2, aspartate transcarbamylase, and dihydroorotase)
- CANT1 (calcium activated nucleotidase 1)
- CTPS1 (CTP synthase 1)
- CTPS2 (CTP synthase 2)
- ENTPD1 (ectonucleoside triphosphate diphosphohydrolase 1)
- ENTPD3 (ectonucleoside triphosphate diphosphohydrolase 3)
- ENTPD8 (ectonucleoside triphosphate diphosphohydrolase 8)
- ITPA (inosine triphosphatase)
- NME1 (NME/NM23 nucleoside diphosphate kinase 1)
- NME2 (NME/NM23 nucleoside diphosphate kinase 2)
- NME3 (NME/NM23 nucleoside diphosphate kinase 3)
- NME4 (NME/NM23 nucleoside diphosphate kinase 4)
- NME5 (NME/NM23 family member 5)
- NME6 (NME/NM23 nucleoside diphosphate kinase 6)
- NME7 (NME/NM23 family member 7)
- NUDT2 (nudix hydrolase 2)
- PFKL (phosphofructokinase, liver type)
- PFKM (phosphofructokinase, muscle)
- PFKP (phosphofructokinase, platelet)
- PKLR (pyruvate kinase L/R)
- PKM (pyruvate kinase M1/2)
- POLR1A (RNA polymerase I subunit A)
- POLR1B (RNA polymerase I subunit B)
- POLR1C (RNA polymerase I and III subunit C)
- POLR1D (RNA polymerase I and III subunit D)
- POLR1E (RNA polymerase I subunit E)
- POLR1F (RNA polymerase I subunit F)
- POLR1H (RNA polymerase I subunit H)
- POLR2A (RNA polymerase II subunit A)
- POLR2B (RNA polymerase II subunit B)
- POLR2C (RNA polymerase II subunit C)
- POLR2D (RNA polymerase II subunit D)
- POLR2E (RNA polymerase II, I and III subunit E)
- POLR2F (RNA polymerase II, I and III subunit F)
- POLR2G (RNA polymerase II subunit G)
- POLR2H (RNA polymerase II, I and III subunit H)
- POLR2I (RNA polymerase II subunit I)
- POLR2J (RNA polymerase II subunit J)
- POLR2J2 (RNA polymerase II subunit J2)
- POLR2K (RNA polymerase II, I and III subunit K)
- POLR2L (RNA polymerase II, I and III subunit L)
- POLR3A (RNA polymerase III subunit A)
- POLR3B (RNA polymerase III subunit B)
- POLR3C (RNA polymerase III subunit C)
- POLR3D (RNA polymerase III subunit D)
- POLR3E (RNA polymerase III subunit E)
- POLR3F (RNA polymerase III subunit F)
- POLR3G (RNA polymerase III subunit G)
- POLR3GL (RNA polymerase III subunit GL)
- POLR3H (RNA polymerase III subunit H)
- POLR3K (RNA polymerase III subunit K)
- POLRMT (RNA polymerase mitochondrial)
- TUT1 (terminal uridylyl transferase 1, U6 snRNA-specific)
- TUT4 (terminal uridylyl transferase 4)
- TUT7 (terminal uridylyl transferase 7)
- UAP1 (UDP-N-acetylglucosamine pyrophosphorylase 1)
- UAP1L1 (UDP-N-acetylglucosamine pyrophosphorylase 1 like 1)
- UCK1 (uridine-cytidine kinase 1)
- UCK2 (uridine-cytidine kinase 2)
- UCKL1 (uridine-cytidine kinase 1 like 1)
- UGP2 (UDP-glucose pyrophosphorylase 2)

Link: http://www.hmdb.ca/metabolites/HMDB00285
